photodynamic
Homo sapiens, Harmonizome dataset GeneRIF Biological Term Annotations

Set type: biological term
Association: gene-biological term associations from literature-supported statements describing functions of genes
Measurement: association by literature curation

Genes (30):
ABCG2, AKT1, ALAD, ALKBH2, ARMS2, BAX, BNIP3, CD36, CFH, CRP, CYP1B1, DEGS1, FCN1, FHIT, GDNF, HIF1A, HSPB1, HTRA1, JUN, MCL1, MMP7, NFE2L2, NRTN, PCNA, PIK3CA,
PTX3, SLC25A28, STAT3, TP53, VEGFA
